Gene set: PaTu 8988s
Species: Homo sapiens
Database: Enrichr library DepMap WG CRISPR Screens Broad CellLines 2019
Set type: genes whose CRISPR knockout reduces the fitness of a cancer cell line
Resource: https://depmap.org/

Genes (299):
STX4 NSUN4 MRM2 DNM1 HS6ST1 BBLN YME1L1 PRAMEF17 GOLGA6L10 USP17L5 ZNF606 GRK2 CCDC144A CEP97 OR7G2 PPME1 DPPA5 KATNA1 NFE2L3 GDI2 RNF146 TEFM MRPS18C ATP5PB SQLE
KIF22 PIAS1 GPAT2 RBM15 ZNF506 WDR88 CIMIP2A ANKRD11 RFFL ATP5MG INO80B GRAP ACLY ATP5PO DNMT1 NPIPB6 NDUFAF7 RAF1 ATP5PF SMCR8 RNF103 UCHL5 ZNRF3 DPH1 MRPL47
RAC3 CAMKK2 IRS2 KRTDAP MEX3A VPS37C LIN54 PAXIP1 SLC13A2 NT5M USP19 CCDC137 UBE2C CERCAM ZBTB7A PLEKHM1 NPIPA5 KRTAP4-7 KRT16 VPS4B GTF2F1 CPAMD8 RNF41 FOXL2 TLE3
PAGR1 MTG1 FAM120A2P DNAJB11 FAM219A ARHGEF7 UPF3A OBP2A MICOS13 COX10 LGALS9B LGALS9 NISCH TVP23C IGF1R EAF1 SDHAF1 LST1 YPEL1 ADAT3 KEAP1 TTC7A GOLGA6D BRAT1 OVCA2
TRIP13 RAB10 MRM3 H3C11 SRRD LCMT1 KRT17 COPS9 DENND4A ZNF133 RNASEH2A CCDC144NL SH3BP1 KBTBD2 MCRS1 TIPRL MRPL58 SMARCA4 MZF1 AGAP2 C19orf38 SHOC2 NME6 EVPLL USE1
OAT KRTAP5-9 STXBP3 H2BC18 SPDYE1 GPATCH1 HOXB3 MRPS28 MRPL37 RPUSD4 FLII PRCC TBKBP1 NBPF15 GON4L MTRNR2L1 CDRT15P3 CTAGE9 KLF5 COX11 FBXW7 TMEM97 PSMD9 CSDE1 MRPL24
SLC25A28 SPAG5 DMRTA2 MSRB1 PIK3CA FOXN1 TADA2B UBE2S RBM33 MAD2L1BP CCR5 CENPP GOLGA6B FZD5 WLS CYB5R4 FASN WRN ABHD17A MYO18A HTRA2 GTF2I ACD SEBOX SREBF1
ARHGAP23 NXT1 MRPL46 PDK2 ALDOC MYO15A TYW1B TYMS GOLGA2 PRKCSH ZNF335 TADA1 IGSF3 CLPB UAP1 TBC1D28 WDR83 PIGL SLBP CLPX POLG SCRN2 SAMD4B CA5A WDR62
MINDY2 TFAP4 TAF5L WDR48 ISYNA1 PTRH1 MEAF6 MT2A TBX21 MRPL23 DNAJA1 POLR1G UBA6 RAD1 PRAMEF5 OST4 BORCS8 ASS1 DPF2 SNRPB2 OXA1L BRPF1 KIF2C ATPAF2 LCN10
VCPIP1 NTF4 STN1 UQCC2 PTMA P2RX4 LPCAT3 SPNS1 MRPL51 GID4 RFK H4C12 WARS2 KCNJ12 LYRM9 PI4KB ASPM HAX1 LRP6 ASF1B C8orf33 CTC1 UBE2Z H3-5 OR8A1
VAC14 KCTD10 GGT1 LENG1 RBX1 CS MYO9B SP2 TCF7L2 EFR3A TUBB4B ASNS PPP6R3 CENPF IQGAP3 STT3A CASC3 GADD45GIP1 KRAS CTDSPL2 TAF6L ARMC6 PIP5K1A NIPBL CTNNB1
HEATR3 PDE12 TRPV2 ACACA FDFT1 OR6C6 PAICS CWC25 RPUSD3 KIF18B MIEF2 BIRC6 AHCYL1 LCE1E VDAC1 TRAF2 DPM3 UXS1 MRPS2 MRPS30 MRPL1 LSM10 ATP5F1A CHLSN
